positive regulation of natural killer cell mediated immunity
Canis lupus familiaris, Gene Ontology annotations

Any process that activates or increases the frequency, rate, or extent of natural killer cell mediated immunity.

Identifier: GO:0002717
Synonyms: positive regulation of NK cell mediated immunity; up regulation of natural killer cell mediated immunity; up-regulation of natural killer cell mediated immunity; upregulation of natural killer cell mediated immunity
Parent terms: is a positive regulation of lymphocyte mediated immunity; is a regulation of natural killer cell mediated immunity; is a positive regulation of innate immune response
Regulates: positively regulates natural killer cell mediated immunity
Child terms with annotated genes: positive regulation of natural killer cell cytokine production (1); positive regulation of natural killer cell mediated immune response to tumor cell (5); positive regulation of natural killer cell mediated cytotoxicity (16)
Aspect: biological process
Evidence codes: IBA biological aspect of ancestor; IEA electronic annotation

Genes annotated directly (2):
- RASGRP4 (RAS guanyl releasing protein 4): involved in, IBA; IEA
- CD160 (CD160 molecule): involved in, IEA

Further genes annotated to more specific terms (17):
- IL21 (interleukin 21)
- PVR (PVR cell adhesion molecule)
- LOC100683252 (C-type lectin domain family 9 member A-like)
- IL12A (interleukin 12A)
- LOC119866326 (NKG2-A/NKG2-B type II integral membrane protein-like)
- IL12B (interleukin 12B)
- KLRK1 (killer cell lectin like receptor K1)
- CRTAM (cytotoxic and regulatory T cell molecule)
- NCR3 (natural cytotoxicity triggering receptor 3)
- A0A8I3PXC6
- A0A8I3PNS2
- CADM1 (cell adhesion molecule 1)
- RASGRP1 (RAS guanyl releasing protein 1)
- KLRD1 (killer cell lectin like receptor D1)
- CD226 (CD226 molecule)
- NECTIN2 (nectin cell adhesion molecule 2)
- LAMP1 (lysosomal associated membrane protein 1)
